Organism: Macaca mulatta
Source: Gene Ontology annotations
Aspect: cellular component
Evidence codes: IBA biological aspect of ancestor; IEA electronic annotation

Genes annotated directly (2):
- PIK3R3 (phosphoinositide-3-kinase regulatory subunit 3): part of, IEA
- PIK3CA: part of, IEA

Genes annotated directly: part of, IBA (4):
- PIK3CB
- PIK3CD
- PIK3R5 (phosphoinositide-3-kinase regulatory subunit 5)
- PIK3R6 (phosphoinositide-3-kinase regulatory subunit 6)

Further genes annotated to more specific terms (13):
- ATG13 (autophagy related 13)
- ATG14 (autophagy related 14)
- BECN1 (beclin 1)
- BECN2 (beclin 2)
- NRBF2 (nuclear receptor binding factor 2)
- PIK3C3
- PIK3CG
- PIK3R1 (phosphoinositide-3-kinase regulatory subunit 1)
- PIK3R2 (phosphoinositide-3-kinase regulatory subunit 2)
- PIK3R4 (phosphoinositide-3-kinase regulatory subunit 4)
- RB1CC1 (RB1 inducible coiled-coil 1)
- ULK1 (unc-51 like autophagy activating kinase 1)
- UVRAG (UV radiation resistance associated)

GO term: phosphatidylinositol 3-kinase complex
A protein complex capable of phosphatidylinositol 3-kinase activity and containing subunits of any phosphatidylinositol 3-kinase (PI3K) enzyme. These complexes are divided in three classes (called I, II and III) that differ for their presence across taxonomic groups and for the type of their constituents. Catalytic subunits of phosphatidylinositol 3-kinase enzymes are present in all 3 classes; regulatory subunits of phosphatidylinositol 3-kinase enzymes are present in classes I and III; adaptor proteins have been observed in class II complexes and may be present in other classes too.
Identifier: GO:0005942
Synonyms: 1-phosphatidylinositol 3-kinase complex; phosphoinositide 3-kinase complex; PI3K complex
Parent terms: is a transferase complex, transferring phosphorus-containing groups; is a membrane protein complex; part of extrinsic component of membrane
Child terms with annotated genes: phosphatidylinositol 3-kinase complex, class III (10); phosphatidylinositol 3-kinase complex, class I (9)
